# HOXC10 (homeobox C10)

Organism: Homo sapiens
Source: ChEA3 tissue library, ovary
Content: genes co-expressed with the factor in samples of this tissue

Co-expressed genes (300):
LBX1, RP11-776K3.1, LHX8, HGF, HOXB9, MMRN1, SYPL2, HNRNPA1, PLPPR3, TYRP1, DKKL1, CALHM4, DDX43P3, FERMT2, SGCZ, VMO1, HMGB3P18, PRSS3P4, CXADRP3, RP11-810K23.10, CDC42EP5, TRBV26OR9-2, PCOLCE, AC006026.9, KAZALD1,
AC092013.1, ARMC9, SIGMAR1, RP11-12A20.12, GLI1, SMIM45, FLYWCH2, HOXC6, AP000648.6, FGD1, PLA2G3, TEX15, CXXC4, UCK2, MEIOB, GNG8, PGPEP1L, RP11-810K23.9, HBQ1, CTD-2160D9.1, RIPPLY2, AC055876.1, SHISA7, ISL2, HBZ,
ANO3, CTD-2126E3.5, CBX8, HTR2B, HMG20B, CT83, ANKRD34A, ELOVL3, MAB21L2, LINC01556, NES, RP11-323I15.3, SIX1, NR2F1, MEF2B, ADAM11, RP11-578F21.10, CNNM1, HOXC13, NME4, GNPNAT1, PGBDF, SOCS2, IPO9, DLX2,
RPA1, RPS26P4, RP11-669B18.1, SLC25A35, FOXN4, EPOP, RP11-746P2.3, FAM27B, RP11-589M4.4, UBTFL10, EIF5A, RP11-17M15.2, HOXB5, FBP2, ELOVL4, RP11-459D22.1, HOXC11, AC104451.2, SPRY2, RP11-326C3.16, PDXP, RP11-834C11.12, FOXO1B, SSBP4, SCML2,
RNASEH1P2, PLP2, TBX2, HSD17B14, SATB1, RP11-80H5.5, PRPS1, RBM17P1, DCPS, NAGA, PRSS16, RPP25, PTH2, CDC50B, FGF21, HNRNPAB, RP11-250H24.2, RP11-494O16.3, COLGALT2, CFH, HOXC8, IGF2BP1, CDCA7, CRTAP, MCM7,
GSTM3P1, ASIC1, ARHGAP19, RP5-935K16.2, RP11-485O14.1, NCR3LG1, EEF2, HADHA, FKBP10, POGLUT3, DHX33, RAB34, CSPG4, UNC93B2, MSRB3, SUN3, PHKA1, NOLC1, PPRC1, MCM3, RBM17P4, C1QBP, CTC-260E6.2, FANCA, PARP1,
RP11-846F4.11, ADAMTSL4, RRM1, RSU1, PLPP7, RP11-666A1.4, ITPKA, PKMYT1, AC010091.1, FZD8, MFSD12, TSSK4, PAX9, PWWP2AP1, MIEF1, ESPNL, AC243734.1, PTGES3L-AARSD1, UTF1, MYPN, RP11-206L10.17, MYDGF, RP1-85D24.1, TEX46, RP11-977G19.10,
KHSRP, ADARB1, DLX1, PRPF8, SNX18P5, PAFAH1B3, ANKRD40, ZNF692, RNPS1, ZNRF2P1, CA9, GINS2, NAP1L3, SRRT, JAM3, OR4K7P, ATP5F1B, SLC39A3, SRP68, PTBP1, TUBG1, EIF3F, TEDC2, LL0XNC01-240C2.1, HNRNPA1P8,
TYMS, C2CD4C, SLC29A2, CDC25A, SENP3, RSAD1, MSH5-SAPCD1, PELP1, CTPS1, KREMEN2, ZAR1, PRR14, CENPO, MC5R, SSRP1, FAAHP1, SAPCD2, SRP9P1, MT-ND4L, RP11-156P1.2, MAB21L1, CTD-2021A8.2, DDX1, RTN2, LAS1L,
SHISAL2B, GLP2R, PRSS21, HAPLN2, GKN1, CHD1L, CNFN, GATA2, CYSLTR2, MT-CO1, VARS1, PABPC4L, PDHA1, RBPMS2, PBX3, RP3-352A20.1, MAPK12, AC004057.1, LONP1, RBM3, NRSN2, LMNB1, RNASEH1P1, RDH10, PSMC3IP,
SLIT2, GPRC5A, ALPI, LBR, FHL3, COX7BP1, ROBO1, PPT2, AFG2B, DBIL5P, RASD2, RP11-108M9.5, PLD6, HNRNPA1P16, YBEY, RPS4XP3, HOXB6, AC243587.1, HMGN2P5, TMUB1, ARMCX2, MTND4P24, GJA1, KYAT1, RP11-1134I14.4,
HNRNPM, MYO19, DDX39B, EZH2, TERF1P2, RP11-216L13.17, PRAF2, CCND2, HESX1, CDC7, SPINK6, VKORC1, RPSAP72, ANKRD13B, IARS2, ASPHD1, ZCCHC3, UBE2T, NCAPG2, CDC45, GALNT2, RP11-365F18.6, LY6K, CDK2, MAFA
